# CASK (calcium/calmodulin dependent serine protein kinase)

Organism: Homo sapiens
Source: KEA3, GTEx.coexp library
Content: genes co-expressed with the kinase across GTEx samples

Co-expressed genes (300):
PDPK1, CNRIP1, RAVER2, ARHGDIG, SREBF2, RAB22A, RAB6A, MAGEE1, BRI3BP, PCDH10, TUBB2A, RAP1GDS1, LAMTOR3, NET1, AP1AR, CLTC, MRFAP1L1, SMIM15, CLSTN1, UBE2K, BCL2L15, ARHGEF9, PAPSS1, ALDH18A1, GALNT7,
FRRS1L, ASIC1, PRKACB, UBL3, MAP2, PLD5, GNB1, LHFPL3, NORAD, SMIM17, DNAJB14, SHROOM3, YWHAB, SYTL2, TTC19, FGF14, MAPK9, SLC25A5, PCDHA4, YWHAH, GMDS, SLC35A3, MAP3K13, MARVELD3, DOK4,
PLPP2, NPTN, ARFGEF3, ZCCHC18, CLIP2, GAU1, RTN4, LRP11, LRRC4B, GLRA2, SYT11, RTN1, GPRASP3, LSAMP, WIPF2, PREPL, NAP1L5, UBE2V2, GOLM1, NEO1, VMA22, DNER, PCDHGC3, CGREF1, AVL9,
API5, BRINP3, BOLA3-DT, ATP9A, TOX3, CLTA, FGD1, CMPK1, CHST6, LMBRD2, CHST5, SARAF, TSPAN8, MAGEF1, PTPRA, ZHX1, FRS2, CELF4, RGS17, MAGI2, CEP170B, NDFIP1, DYNLT3, VSTM5, ZNRF3,
CMTM4, TTLL7, DTD2, PNMA2, ABHD17C, PABPC1L2A, BEND6, RGS7BP, PHF14, GNAQ, RALYL, ACSL3, NAPG, ZC3H12B, NALCN, RUSC1, LINC01123, SCOC, MAP1B, DQX1, WASL, FBXW11, RUNDC3B, TMEM167A, LINC00205,
STYK1, DLG3, ASTN1, FAM3C, ATP8B1, MTA3, SLC2A13, ALG1L9P, TM9SF3, PJA2, TMEM87B, CPE, ATP6V1A, PRSS8, PIANP, ASIC2, TPD52, GRIA4, ARB2A, MAP9, SLC6A15, MYO1D, ARL6IP1, SYBU, CNTN1,
TOMM20, USP33, SYT13, FAM66C, B3GALT5, SV2A, GRIA1, ITFG1, SLC44A3, RAB18, GAD1, SAMD12, FUT9, SEZ6L, ARHGAP44, SNX12, RNF11, NAP1L2, GLRB, ATXN7L3B, NEXMIF, NAP1L3, SLC35B4, PGRMC1, CEP15,
LDOC1, APBA1, POLR2K, BTBD3, NCKAP1, HEPH, PTPRK, TCEAL7, TWF1, NARS1, CDC50A, SPRYD3, TMEM132A, UFM1, VPS41, TMEM54, POGK, DENND11, ADCY8, CBR1, PRXL2B, PANK3, ATL1, MAGI3, CLIP3,
MYO6, SCAMP1, HACD3, YWHAQ, C14orf132, TSPAN3, USH1C, PLS1, SSTR1, TAOK3, ENOPH1, CCDC6, SYTL5, LRRTM2, TMEM25, GARNL3, CACNB3, PPM1H, B3GNT3, GOLIM4, INHBA-AS1, GLOD4, FN3KRP, MAGEE2, NLGN1,
XIAP, BRINP1, PABPC1L2B, INPP5F, PGAP4, HDHD2, GDAP1, KIDINS220, LPCAT4, PPP2CB, SNAP25-AS1, PTPRD, NECAP1, ARPC1A, ITGA9-AS1, CLCN3, STX19, RAB3C, KRTCAP3, PPIA, GALNT13, PEX26, ARHGAP12, LRRC31, FRK,
MIB1, CSMD2, DPP10, PSMD10, KIF3B, SACK1E, CNNM2, APP, CKMT1A, ST6GALNAC1, ERN2, ST14, LUZP2, OAT, PCDHGA9, EPB41L1, SERINC1, SATB2, TMEM14A, CARMIL1, ATRN, MMP16, PPFIA2, YWHAZ, STMN2,
RAC1, DLG1, NRCAM, DNAJC6, SPIN1, ADGRL3, DDAH1, MINDY3, COX6A1, ARF3, SYNGR3, ITM2C, HNRNPUL2, MBLAC2, CAMSAP2, CAMK2N2, TSPYL4, ABR, SRI, TRIM2, CDC42BPB, SLC18B1, CALM1, SCRN1, GRIA2
